EPHB-mediated forward signaling
Homo sapiens, Harmonizome dataset Reactome Pathways 2014

Link: http://www.reactome.org/PathwayBrowser/#/R-HSA-3928662
Set type: pathway

Genes (41):
- EPHB6 (EPH receptor B6)
- ACTR2 (actin related protein 2)
- ROCK1 (Rho associated coiled-coil containing protein kinase 1)
- LYN (LYN proto-oncogene, Src family tyrosine kinase)
- CFL1 (cofilin 1)
- ARPC5 (actin related protein 2/3 complex subunit 5)
- GRIN2B (glutamate ionotropic receptor NMDA type subunit 2B)
- PAK1 (p21 (RAC1) activated kinase 1)
- YES1 (YES proto-oncogene 1, Src family tyrosine kinase)
- EFNB3 (ephrin B3)
- ACTR3 (actin related protein 3)
- ARPC2 (actin related protein 2/3 complex subunit 2)
- HRAS (HRas proto-oncogene, GTPase)
- KALRN (kalirin RhoGEF kinase)
- EPHB4 (EPH receptor B4)
- RAC1 (Rac family small GTPase 1)
- LIMK2 (LIM domain kinase 2)
- FYN (FYN proto-oncogene, Src family tyrosine kinase)
- EPHB2 (EPH receptor B2)
- LIMK1 (LIM domain kinase 1)
- ARHGEF28 (Rho guanine nucleotide exchange factor 28)
- EPHB1 (EPH receptor B1)
- RHOA (ras homolog family member A)
- GRIN1 (glutamate ionotropic receptor NMDA type subunit 1)
- TIAM1 (TIAM Rac1 associated GEF 1)
- EFNB1 (ephrin B1)
- EPHB3 (EPH receptor B3)
- ACTB (actin beta)
- ITSN1 (intersectin 1)
- ARPC3 (actin related protein 2/3 complex subunit 3)
- ARPC4 (actin related protein 2/3 complex subunit 4)
- ACTG1 (actin gamma 1)
- ROCK2 (Rho associated coiled-coil containing protein kinase 2)
- CDC42 (cell division cycle 42)
- PTK2 (protein tyrosine kinase 2)
- RASA1 (RAS p21 protein activator 1)
- EFNB2 (ephrin B2)
- WASL (WASP like actin nucleation promoting factor)
- SRC (SRC proto-oncogene, non-receptor tyrosine kinase)
- SDC2 (syndecan 2)
- ARPC1A (actin related protein 2/3 complex subunit 1A)
